Organism: Homo sapiens
Source: ChEA3 tissue library, colon
Content: genes co-expressed with the factor in samples of this tissue

Co-expressed genes (300):
TM9SF4, IGF2BP1, POM121, BAZ2A, SOAT2, ZNF384, BCL9, FOXP4, SMG7, SMARCD1, NCOA6, SEZ6L2, PATL1, AC007325.2, CPNE1, POM121C, DIAPH1, PHF8, DCAF7, TAF4, FBXO2, MAML1, ARID3A, NECTIN1, RP11-78F17.3,
CEL, PRRC2A, ANKRD52, UBE2R2, XXBAC-B444P24.10, TRIM71, CCDC120, LIN28B, PHYHIPL, RPRD1B, MED12, BCL2L1, SLC7A7, HNRNPUL1, TRPC4AP, ZNF592, LL22NC03-24A12.9, ATXN2L, TTR, GGT7, TET3, GANAB, B4GALT5, CYP2W1, ADNP,
DVL3, GDPD5, SRY, ERICH4, ATIC, LARP1, BCL9L, RNF44, RP5-1187M17.10, QPRT, ZMYM3, GSK3A, ASXL1, HIC2, PRRC2B, REC8, GNRH2, BCORL1, SF1, HCFC1, SMG5, ZFAND3, MEX3A, PCBP1, UBE2V1,
STAU1, CNOT3, YTHDF1, BAG6, SF3A1, PRODH, ZDHHC9, ELF4, HSD3B1, IGFBP2, ERP27, PRSS3P2, HILPDA, OTX2, SERPINA4, GYG2, UNC93A, ATP11A, TMPRSS13, CCDC97, ARID1A, SCAF4, GLDC, SHROOM2, PFKFB4,
MLF2, PEX5, KMT2D, FUS, LSM14B, ATRN, HNRNPA3, GMEB2, H3P6, CUL7, ETV4, NPC1L1, NR0B2, INPPL1, SCARB1, GPC3, POFUT1, SLCO4C1, SRRM2, IGF2BP2, PBX2, CLDN1, MT-ND4, KHSRP, TTYH3,
PI4KAP2, DOT1L, SMO, SREBF2, SMARCB1, KMT2B, FBXO41, GDF15, CLDN6, FBXO17, UBQLN2, SYT7, CS, SNRNP200, SAMD4B, DUSP16, TGOLN2, EIF2AK1, GPATCH8, PCDHB5, CHERP, KCNK16, AC104131.1, SALL4, EP400,
AHCY, RAVER1, IKZF4, PABPC1, ACVR1B, HNRNPD, BRD4, RP4-816N1.8, MYRF, VAV2, LCN15, TICAM1, LASP1, LRP2, SMARCA1, ECEL1, PLA2G12B, HAVCR1, PPP3R1, GSE1, CEACAM18, CFC1B, SLC2A3, RNPS1, ZBTB12,
APEX1, PRR12, SETD1A, PAK2, PTBP1, AGPAT1, CPSF7, KIF1A, SRCAP, UBE2Z, ASPNAT, EFNB3, CLCN5, MSL1, RALY, MARCKSL1, SMARCA4, TMEM163, WIZ, NUP214, TMPRSS6, GRINA, ZMYND8, PRSS35, MSI1,
POU4F1, RAI1, SBK1, HNRNPA1, ALDOA, HNRNPH3, RSL24D1P6, VN1R51P, SALL2, SLC26A9, NCOA5, STK35, ATXN1L, MAPRE1, IFNL3P1, DRC2, ATP2A2, CHST13, KDM2A, CLIC6, HOXC8, CHTF8, PHC1P1, CLSTN3, F7,
GRIK4, BIN1, CHAMP1, NOL4L, SPRED2, SLC35B2, ATXN7L3, ZMIZ2, SETD1B, PATZ1, CBL, PRMT2IP, PIGU, NPRL3, KHDRBS1, TMEM94, DMAC2, MBOAT7, HPN, RPL3P2, IRX5, VPS37C, LDHA, COL2A1, COL26A1,
MED14, MBD6, CMIP, GSTA1, TGIF2, SP6, RPL10, PCIF1, STRN4, NONO, TMEM63A, PRAG1, CYP4F27P, CFC1, CRTC1, POLR2A, KARS1P2, DRD2, TOMM34, MARCHF9, CREBBP, PCNX3, DLL3, PPFIA4, SSTR3,
UBAC2, HNRNPA0, MB21D2, NLGN3, FAM156A, CIZ1, SLC29A2, ENO2, USP21, SLC5A6, FOXJ3, PRPF8, LINC01556, ADIPOR2, PRR36, BHLHE40, MOGS, SPIN3, MAGED2, ILF3, SZRD1, WDR45B, CDK4, YWHAB, BIRC7

Transcription factor: PLAGL2 (PLAG1 like zinc finger 2)
